NONHSAT143692.2
Homo sapiens, LncTarD

Positively regulated targets (1):
- OGG1 (8-oxoguanine DNA glycosylase): Age-related cataract, ceRNA(miR-4728-5p), cancer progression(+); PMID 33000245
